Organism: Mus musculus
Source: Mouse Genome Informatics, Mammalian Phenotype annotations of single-gene genotypes

Genes whose perturbation gives this phenotype (38):
- Adcyap1 (adenylate cyclase activating polypeptide 1): Adcyap1<tm1Clw>/Adcyap1<tm1Clw> PMID:15217792
- Adcyap1r1 (adenylate cyclase activating polypeptide 1 receptor 1): Adcyap1r1<tm1Bbt>/Adcyap1r1<tm1Bbt> PMID:11425915
- Ankfn1 (ankyrin-repeat and fibronectin type III domain containing 1): Ankfn1<nmf9>/Ankfn1<nmf9> PMID:26131556
- Cry1 (cryptochrome circadian regulator 1): Cry1<tm1Asn>/Cry1<tm1Asn> PMID:10518585; Cry1<tm1Jhjh>/Cry1<tm1Jhjh> PMID:10217146
- Csnk1e (casein kinase 1, epsilon): Csnk1e<tm1Asil>/Csnk1e<+> PMID:18400165; Csnk1e<tm1Asil>/Csnk1e<tm1Asil> PMID:18400165; Csnk1e<tm1Asil>/Csnk1e<tm1.1Asil> PMID:18400165
- Dbp (D site albumin promoter binding protein): Dbp<tm1Schb>/Dbp<tm1Schb> PMID:9362490
- Fbxl21 (F-box and leucine-rich repeat protein 21): Fbxl21<Psttm>/Fbxl21<+> PMID:23452855; Fbxl21<Psttm>/Fbxl21<Psttm> PMID:23452855
- Gpr176 (G protein-coupled receptor 176): Gpr176<tm1Hokh>/Gpr176<tm1Hokh> PMID:26882873
- Maged1 (MAGE family member D1): Maged1<tm1Xgao>/Y PMID:20300063; Maged1<tm1Xgao>/Maged1<tm1Xgao> PMID:20300063; Maged1<tm1Xgao>/Maged1<+> PMID:20300063
- Mntm: Mntm/?
- Ncam1 (neural cell adhesion molecule 1): Ncam1<tm1Mag>/Ncam1<tm1Mag> PMID:11399310; Ncam1<tm1Cgn>/Ncam1<tm1Cgn> PMID:11399310
- Ncor1 (nuclear receptor co-repressor 1): Ncor1<tm1Laz>/Ncor1<tm1Laz> PMID:19037247
- Nono (non-POU-domain-containing, octamer binding protein): Nono<Gt(YHA266)Byg>/Y PMID:22966205
- Nr1d1 (nuclear receptor subfamily 1, group D, member 1): Nr1d1<tm1Schb>/Nr1d1<tm1Schb> PMID:12150932; Nr1d1<tm1.2Rev>/Nr1d1<tm1.2Rev> PMID:22460952
- Nr2f6 (nuclear receptor subfamily 2, group F, member 6): Nr2f6<tm1Ge>/Nr2f6<tm1Ge> PMID:15741322
- Opn4 (opsin 4 (melanopsin)): Opn4<tm1Skay>/Opn4<tm1Skay> PMID:12481141
- Per1: Per1<Hftm>/Per1<+>; Per1<tm1Saco>/Per1<tm1Saco> PMID:11483500
- Per2: Per2<tm1Brd>/Per2<tm1Brd> PMID:10408444; Per2<tm1Ccl>/Per2<tm1Ccl> PMID:12372299; Per2<M1Btlr>/Per2<M1Btlr>; 1 more
- Per3: Per3<tm1Drw>/Per3<tm1Drw> PMID:10938103
- Play24: Play24/Play24<+> PMID:15248865
- Play48: Play48/Play48<+> PMID:15248865
- Play57: Play57/Play57<+> PMID:15248865
- Play81: Play81/Play81<+>
- Pou4f2 (POU domain, class 4, transcription factor 2): Pou4f2<tm1Nat>/Pou4f2<tm1Nat> PMID:19323995
- prtm: prtm/prtm
- Rab3a (RAB3A, member RAS oncogene family): Rab3a<Ebd>/Rab3a<Ebd> PMID:12244319; Rab3a<Ebd>/Rab3a<+> PMID:12244319; Rab3a<tm1Sud>/Rab3a<+> PMID:12244319; 2 more
- Rasd1 (RAS, dexamethasone-induced 1): Rasd1<tm1Pngr>/Rasd1<tm1Pngr> PMID:15339652
- Shtm: Shtm/Shtm<+>
- Shtrm: Shtrm/Shtrm<+>
- Syt10 (synaptotagmin X): Syt10<tm1.1(icre)Geno>/Syt10<tm1.1(icre)Geno> PMID:21921292
- Tmcrs: Tmcrs/Tmcrs<+>
- Tmmch: Tmmch/Tmmch<+>
- Tmshr: Tmshr/Tmshr<+>
- Tmtri: Tmtri/Tmtri<+>
- Tsht: Tsht/?
- Vgf (VGF nerve growth factor inducible): Vgf<tm1Srjs>/Vgf<tm1Srjs> PMID:10433265
- Vip (vasoactive intestinal polypeptide): Vip<tm1Clw>/Vip<tm1Clw> PMID:12855416
- Zfhx3 (zinc finger homeobox 3): Zfhx3<Sci>/Zfhx3<+> PMID:15248865

Phenotype: shortened circadian behavior period
decrease in the cycle length of a behavior expressed when exposed to constant conditions without temporal cues
Identifier: MP:0020470
Synonyms: shortened circadian behaviour period
Parent terms: is a abnormal circadian behavior period
